Organism: Homo sapiens
Source: Enrichr library BioPlex 2017
Set type: proteins that physically interact with the named protein or belong to its complex
Resource: http://bioplex.hms.harvard.edu/

Genes (71):
- ARFIP2 (ARF interacting protein 2)
- ASPHD2 (aspartate beta-hydroxylase domain containing 2)
- ATP2B4 (ATPase plasma membrane Ca2+ transporting 4)
- ATR (ATR checkpoint kinase)
- BOD1 (biorientation of chromosomes in cell division 1)
- BZW2 (basic leucine zipper and W2 domains 2)
- C2CD5 (C2 calcium dependent domain containing 5)
- CKAP4 (cytoskeleton associated protein 4)
- CLASP2 (cytoplasmic linker associated protein 2)
- CLCN7 (Cl-/H+ antiporter 7)
- CLDND1 (claudin domain containing 1)
- COMMD9 (COMM domain containing 9)
- DCUN1D5 (defective in cullin neddylation 1 domain containing 5)
- DNM3 (dynamin 3)
- DPY19L1 (dpy-19 like C-mannosyltransferase 1)
- EBP (EBP cholestenol delta-isomerase)
- ECPAS (Ecm29 proteasome adaptor and scaffold)
- ENDOD1 (endonuclease domain containing 1)
- FASTKD4 (FASTK mitochondrial RNA regulator 4)
- FLVCR1 (FLVCR choline and heme transporter 1)
- GALNT10 (polypeptide N-acetylgalactosaminyltransferase 10)
- GBF1 (golgi brefeldin A resistant guanine nucleotide exchange factor 1)
- GHITM (growth hormone inducible transmembrane protein)
- GNPAT (glyceronephosphate O-acyltransferase)
- GPAA1 (glycosylphosphatidylinositol anchor attachment 1)
- HEATR3 (HEAT repeat containing 3)
- HELLS (helicase, lymphoid specific)
- HIP1R (huntingtin interacting protein 1 related)
- HSDL1 (hydroxysteroid dehydrogenase like 1)
- LAPTM4B (lysosomal protein transmembrane 4 beta)
- LMBR1 (limb development membrane protein 1)
- LNPK (lunapark, ER junction formation factor)
- LPAR1 (lysophosphatidic acid receptor 1)
- MTCH2 (mitochondrial carrier 2)
- MTOR (mechanistic target of rapamycin kinase)
- MTX1 (metaxin 1)
- MYORG (myogenesis regulating glycosidase)
- NCEH1 (neutral cholesterol ester hydrolase 1)
- NR2F2 (nuclear receptor subfamily 2 group F member 2)
- ORC5 (origin recognition complex subunit 5)
- PDS5A (PDS5 cohesin associated factor A)
- PDS5B (PDS5 cohesin associated factor B)
- PEX11B (peroxisomal biogenesis factor 11 beta)
- PHTF1 (putative homeodomain transcription factor 1)
- PHTF2 (putative homeodomain transcription factor 2)
- PIGU (phosphatidylinositol glycan anchor biosynthesis class U)
- PLAA (phospholipase A2 activating protein)
- QSOX1 (quiescin sulfhydryl oxidase 1)
- REEP1 (receptor accessory protein 1)
- RFT1 (RFT1 glycolipid translocator homolog)
- SCAMP1 (secretory carrier membrane protein 1)
- SLC41A1 (solute carrier family 41 member 1)
- SLC44A1 (solute carrier family 44 member 1)
- SLC9A1 (solute carrier family 9 member A1)
- SLMAP (sarcolemma associated protein)
- SPCS1 (signal peptidase complex subunit 1)
- STRN (striatin)
- SYMPK (symplekin scaffold protein)
- TARBP1 (tRNA guanosine 2 -O-methyltransferase TARBP1)
- TMEM214 (transmembrane protein 214)
- TMEM245 (transmembrane protein 245)
- TMEM67 (transmembrane protein 67)
- TMEM94 (transmembrane protein 94)
- TNPO2 (transportin 2)
- TNPO3 (transportin 3)
- TRAPPC5 (trafficking protein particle complex subunit 5)
- UBE2Q1 (ubiquitin conjugating enzyme E2 Q1)
- USP22 (ubiquitin specific peptidase 22)
- USP24 (ubiquitin specific peptidase 24)
- XPO6 (exportin 6)
- XPO7 (exportin 7)

Gene list: LYPD3
